TMEM158
Homo sapiens, miEAA, miRTarBase mature

microRNAs (10):
hsa-miR-548h-3p, hsa-miR-548e-5p, hsa-miR-548bb-3p, hsa-miR-654-3p, hsa-miR-496, hsa-miR-4742-3p, hsa-miR-548z, hsa-miR-548d-3p, hsa-miR-3613-3p, hsa-miR-548ac
